Gene list: vamp7
Organism: Homo sapiens
Source: Harmonizome dataset GeneRIF Biological Term Annotations
Set type: biological term
Association: gene-biological term associations from literature-supported statements describing functions of genes
Measurement: association by literature curation
vesicle-associated membrane protein 7. This gene encodes a transmembrane protein that is a member of the soluble N-ethylmaleimide-sensitive factor attachment protein receptor (SNARE) family. The encoded protein localizes to late endosomes and lysosomes and is involved in the fusion of transport vesicles to their target membranes. Alternate splicing results in multiple transcript variants.[provided by RefSeq, Jun 2010] (NCBI Entrez Gene Database, 6845)

Genes (9):
AGFG1, ANKRD27, MMP14, PICALM, VAMP4, VAMP7, VAMP8, VPS41, VTI1A
